microRNA set: phospholipase C-activating angiotensin-activated signaling pathway (GO:0086097)
Species: Homo sapiens
Database: miEAA, GO Annotations indirect mature

microRNAs (19):
hsa-miR-6892-3p, hsa-miR-34a-5p, hsa-miR-6769b-3p, hsa-miR-6887-3p, hsa-miR-3119, hsa-miR-6873-3p, hsa-miR-410-3p, hsa-miR-4723-3p, hsa-miR-124-3p, hsa-miR-6817-3p, hsa-miR-6826-3p, hsa-miR-3183, hsa-miR-155-5p, hsa-miR-4446-5p, hsa-miR-3679-3p, hsa-miR-7-5p, hsa-miR-26b-5p, hsa-miR-6795-3p, hsa-miR-7110-3p
